Set: oral cleft
Species: Homo sapiens
Database: Harmonizome dataset GWASdb SNP-Phenotype Associations
Description: The presence of a cleft in the oral cavity, the two main types of which are cleft lip and cleft palate. In cleft lip, there is the congenital failure of the maxillary and median nasal processes to fuse, forming a groove or fissure in the lip. In cleft palate, there is a congenital failure of the palate to fuse properly, forming a grooved depression or fissure in the roof of the mouth. Clefts of the lip and palate can occur individually or together. It is preferable to code each defect separately. (Human Phenotype Ontology, HP_0000202)
Link: http://jjwanglab.org/gwasdb/gwasdb2/gwasdb2/go_trait/HP:0000202
Set type: phenotype
Association: gene-phenotype associations by manual GWAS curation
Measurement: genetic association by data aggregation from genome-wide association and other genetic association studies

Genes (276):
JAM3, ABCA4, IRF6, SHTN1, UTP25, SYT14, PAX7, TRAF3IP3, THADA, ADTRP, NTN1, SEMA4D, ARHGAP29, SH3BP4, TXNDC16, EPHA3, FILIP1L, ZIC2, COL8A1, CSMD1, TTC27, BEST3, ARHGAP8, LINC00486, FMN1,
PCDH7, ACOT12, PAK1, LTBP1, DOCK2, RASGRF2, MTUS1, ARHGAP27P1, KCNK10, PLEKHM1P1, NKAIN3, TTR, BMP6, CADM1, CCDC38, SYT17, CYRIA, KLHL1, NTRK2, ATXN3, PAX5, NCKAP5, MAST4, FHIT, CHD1L,
GRM7, FGFR2, FRMD3, C3orf52, FER1L5, CACNA2D4, CYLD, PRSS23, OR5AR1, PARD6B, PRRT3, SMCO4, PRTG, PPP2R5C, PBX1, NELL1, NCOR2, CACNA1D, SLC8A1, TRAPPC11, ZFHX3, RGS6, OR8U3, TRIO, GABBR2,
ALG14, PTPRD, KLHL26, NINJ2, LVRN, CD247, ANKRD18CP, USP31, LAMA1, A1CF, NTNG1, FAM227B, SEC16A, POU5F1, RBM20, TCP11L2, GPR137C, ZNF608, FGFBP1, FHOD3, SOX5, TKT, RYR2, CTNND2, NFRKB,
LINC00536, PPP4R4, PALLD, NAALADL2, KALRN, CNTN6, ENO4, OR9G1, HCG9, PRICKLE1, DOCK8, SCG5, NCOA2, CLYBL, SKINT1L, PMM2, TAP2, DLG2, KIF6, PID1, PTGER3, ITGAV, SUGP2, SMARCA2, RHPN2,
MACROD2, PTPRM, DLC1, TP63, GIPC3, ST6GALNAC3, CYP4Z1, GPR39, DLG1, BRINP3, MSX2, KREMEN1, PDE10A, SCN10A, SECISBP2L, NRG1, LIMCH1, MVB12B, SHROOM3, SAP30BP, ZNF385B, MIR31HG, PHLDB2, KCNE1, RBFOX3,
SLC6A3, WDR46, NFIB, PDE8B, IGSF11, CCNY, PDE1C, OR8K1, EML6, ASIC2, CDH12, PHF1, MROH2A, TANC2, SHC4, ABI3BP, SGSM2, PTPRT, ZNF618, FBXL17, CDYL, LOC100132891, EXPH5, SLIT3, FAXC,
LARP1, FLT4, UBQLN1, INPP5E, FRMD4B, ASTN2, APBA1, GLP1R, TTL, FAM187B, PON2, NLGN1, KCNMA1, AASS, ENDOD1, SPOCD1, MAP2K5, DNAH11, HFE, KCNIP1, PRR16, ZNF839, TMEFF2, CNGB3, SPOCK1,
ECSIT, ZMYND8, HABP2, DOK5, NR5A2, USP45, ZFP57, THEM5, LOC643542, DSCAML1, RBFOX1, PTGFR, AXIN1, FUT2, PRKCB, ARHGEF18, HS6ST3, MINK1, GRHL3, PACRG, TGM6, DOCK4, SLC2A5, PLPP4, HS6ST1,
HSD11B1, FAT1, APPL1, C1S, ANXA10, OSBPL3, FMN2, LOC284395, LINGO2, PLEKHH2, KCNH7, ASCC3, PHACTR2, FRMD1, ITPKB, PLXDC2, KCNQ1, LRRIQ3, LOC284294, CHRM5, ABCB5, CIDEA, SYNGR1, PARD3, DYSF,
ZNF831, LOC285768, PDZD2, CDC50CP, C1orf198, WWOX, NCAM1, FMO5, MMP16, HIVEP3, SH3GL3, LILRB2, PKIB, MYO3B, FAM124A, ARHGEF26-AS1, LOC100505940, PRKG1, UNQ6494, LINC02898, EPB41L4A, SMAP2, DAAM2, DGKG, TMCO4,
SLC25A21
